Organism: Mus musculus (genes given as human orthologs)
Source: Harmonizome dataset ENCODE Histone Modification Site Profiles (part 1 of 2)
Set type: histone modification site profile
Association: gene-histone modification site profile associations by modification of histone near gene in cell line
Measurement: histone DNA-binding by ChIP-seq

Genes (3658):
AAGAB, AAK1, AAMDC, AAR2, AARS2, AASDHPPT, ABCB7, ABCB8, ABCC10, ABCD1, ABCE1, ABCG1, ABCG2, ABHD11, ABHD13, ABHD8, ABI1, ABI3, ABRACL, ABRAXAS1, ABT1, ABTB2, ACAA1, ACAA2, ACAP1,
ACAP2, ACAP3, ACBD5, ACD, ACIN1, ACLY, ACO1, ACO2, ACOT13, ACOT2, ACOT8, ACP3, ACP5, ACSL5, ACSS1, ACTG1, ACTMAP, ACTN1, ACTR10, ACTR2, ACTR3, ACTR6, ACYP1, ADAM10, ADAM12,
ADAM17, ADAMTS6, ADAT2, ADAT3, ADD1, ADGRE5, ADGRG1, ADI1, ADK, ADO, ADSS2, AEBP2, AFF1, AFF3, AFF4, AFG1L, AFG2A, AFMID, AFTPH, AGA, AGBL3, AGBL5, AGK, AGO2, AGPAT5,
AHCTF1, AHCY, AHDC1, AIMP1, AIRN, AKAP10, AKAP12, AKAP13, AKAP8, AKIRIN1, AKIRIN2, AKNA, AKR1B1, AKR1B10, AKT1S1, AKT2, ALDH16A1, ALDH3A2, ALDH3B1, ALDOA, ALG2, ALG5, ALKBH5, ALKBH8, ALOXE3,
AMBRA1, AMIGO2, AMMECR1L, AMN1, AMOTL1, AMZ2, ANAPC10, ANAPC13, ANAPC15, ANAPC16, ANAPC5, ANG, ANGPT1, ANGPTL2, ANKIB1, ANKMY2, ANKRD10, ANKRD11, ANKRD12, ANKRD13A, ANKRD13C, ANKRD16, ANKRD17, ANKRD22, ANKRD24,
ANKRD37, ANKRD40, ANKRD44, ANKRD49, ANKRD50, ANKRD55, ANKS1A, ANO6, ANO8, ANP32B, ANP32E, ANTKMT, ANXA2, ANXA5, ANXA7, AP1AR, AP1S2, AP2B1, AP3M1, AP3S1, AP4B1, AP4M1, AP4S1, AP5B1, AP5M1,
AP5Z1, APBB1IP, APBB3, APC, APEH, APEX1, APEX2, APOBEC1, APOE, APOLD1, APPBP2, APTX, AQP11, ARAP2, AREL1, ARF4, ARF6, ARFIP2, ARHGAP1, ARHGAP11A, ARHGAP15, ARHGAP18, ARHGAP24, ARHGAP25, ARHGAP30,
ARHGAP31, ARHGAP35, ARHGAP4, ARHGAP45, ARHGDIA, ARHGDIB, ARHGEF3, ARHGEF4, ARHGEF6, ARHGEF9, ARID1B, ARID2, ARID3A, ARID4A, ARID4B, ARIH1, ARIH2, ARL2, ARL4A, ARL4C, ARL6IP1, ARL6IP5, ARL6IP6, ARMC5, ARMC6,
ARMC7, ARMC8, ARMC9, ARMCX5, ARPC1B, ARPC3, ARPC4, ARPC5, ARPC5L, ARPP21, ARRB2, ARRDC2, ARRDC3, ARSG, ART4, ASCC1, ASCC3, ASF1A, ASTE1, ASXL1, ASXL2, ATAD1, ATAD2B, ATAT1, ATF1,
ATF2, ATF4, ATF5, ATF7IP, ATG10, ATG12, ATG13, ATG16L1, ATG16L2, ATG3, ATL2, ATL3, ATM, ATOH1, ATOSA, ATP11B, ATP11C, ATP13A1, ATP13A3, ATP1A1, ATP1B1, ATP2A2, ATP2A3, ATP2B1, ATP5MC3,
ATP5MF, ATP5MG, ATP5MK, ATP5PB, ATP5PF, ATP6V0A2, ATP6V0C, ATP6V1A, ATP6V1G2, ATP8A1, ATP8B2, ATPAF1, ATPSCKMT, ATRAID, ATRX, ATXN10, ATXN2L, ATXN7, ATXN7L3, AURKAIP1, AVEN, AVL9, AVPI1, AZI2, AZIN1,
B2M, B3GALT4, B3GALT6, B3GAT3, B3GNT2, B4GALNT1, B4GALT1, B4GALT7, B9D2, BABAM2, BACC1, BACH1, BAD, BAG6, BAIAP3, BAK1, BAP1, BARD1, BAZ1B, BAZ2A, BAZ2B, BBIP1, BBOF1, BCAP31, BCCIP,
BCL10, BCL11B, BCL2, BCL2L1, BCL2L12, BCL2L13, BCL6, BCL7A, BCL7C, BCLAF1, BCOR, BET1L, BFAR, BIN2, BIRC2, BIRC3, BIRC5, BIRC6, BLM, BLOC1S6, BLTP1, BMF, BMP2K, BNIP3L, BOLA1,
BOLA2, BORCS6, BORCS8, BPGM, BPTF, BRCA1, BRD1, BRD4, BRD7, BRD8, BRD9, BRI3BP, BRIP1, BRPF1, BRWD1, BRWD3, BST2, BTAF1, BTBD19, BTBD2, BTBD8, BTD, BTF3L4, BTG1, BTG2,
BTLA, BUB1B, BUD31, BZW1, BZW2, C11orf68, C11orf71, C12orf43, C12orf57, C14orf119, C15orf40, C16orf54, C17orf67, C19orf12, C19orf25, C1D, C1GALT1, C1GALT1C1, C1orf74, C1QTNF6, C21orf91, C2orf42, C2orf68, C2orf76, C5orf24,
C5orf34, C6orf118, C6orf136, C6orf47, C6orf62, C8orf58, C9orf40, C9orf72, CAB39, CAB39L, CACTIN, CACUL1, CACYBP, CALCRL, CALM1, CALM3, CALR, CAMK1D, CAMK1G, CAMK2D, CAMK4, CAMKK1, CAMTA2, CAP1, CAPG,
CAPN10, CAPN5, CAPN7, CAPRIN1, CAPZA1, CAPZA2, CAPZB, CARD11, CARD6, CARF, CASC3, CASP1, CASP8, CASP8AP2, CASP9, CASS4, CAST, CAT, CATSPER2, CBFB, CBL, CBLL1, CBLN3, CBX3, CBX5,
CCAR1, CCAR2, CCDC107, CCDC12, CCDC125, CCDC15, CCDC166, CCDC181, CCDC28B, CCDC38, CCDC47, CCDC59, CCDC6, CCDC69, CCDC71L, CCDC77, CCDC88B, CCDC88C, CCDC90B, CCDC97, CCM2, CCND2, CCND3, CCNE1, CCNG2,
CCNI, CCNK, CCNL1, CCNL2, CCNT1, CCNT2, CCP110, CCPG1, CCR4, CCR7, CCT3, CCT5, CCT6A, CCT7, CD164, CD1D, CD2, CD226, CD24, CD247, CD27, CD274, CD28, CD2AP, CD37,
CD3D, CD3E, CD3G, CD4, CD40LG, CD47, CD48, CD5, CD52, CD53, CD6, CD69, CD7, CD74, CD82, CD84, CD96, CDC123, CDC14A, CDC20, CDC23, CDC25A, CDC42, CDC42EP3, CDC42SE1,
CDC42SE2, CDC50A, CDC73, CDCA3, CDCA4, CDCA7, CDIN1, CDIPT, CDK11B, CDK12, CDK13, CDK16, CDK17, CDK19, CDK2, CDK2AP1, CDK5, CDK6, CDK8, CDKL3, CDKL4, CDKN1B, CDKN2AIP, CDKN2C, CDPF1,
CDT1, CDYL2, CEACAM16, CELF1, CENPA, CENPE, CENPI, CENPL, CENPO, CENPQ, CEP120, CEP19, CEP192, CEP250, CEP350, CEP44, CEP57, CEP57L1, CEP63, CEP76, CEP83, CEP95, CEP97, CEPT1, CERS5,
CERT1, CETN3, CFAP418, CFL1, CFLAR, CHAC2, CHCHD2, CHCHD5, CHD1, CHD2, CHD3, CHD4, CHDH, CHEK2, CHIC2, CHKB, CHMP2A, CHMP3, CHMP4B, CHMP7, CHORDC1, CHRAC1, CHUK, CHURC1, CIAO2A,
CILK1, CIRBP, CISD2, CISD3, CITED2, CKAP2L, CKS2, CLASP1, CLASP2, CLCN2, CLCN3, CLCN4, CLDN4, CLEC12A, CLEC2D, CLEC3B, CLHC1, CLIC1, CLINT1, CLIP1, CLK1, CLK2, CLK3, CLK4, CLN5,
CLPTM1, CLTC, CMAS, CMIP, CMPK1, CMTM6, CMTM7, CMTR1, CNBD2, CNBP, CNNM3, CNOT1, CNOT2, CNOT4, CNOT6, CNOT6L, CNOT8, CNP, CNPPD1, CNPY2, CNPY3, CNR2, CNST, COASY, COG4,
COLQ, COMMD1, COMMD4, COMMD5, COMMD6, COMMD8, COP1, COPA, COPS3, COPS5, COPS7A, COPS9, COQ10A, COQ7, CORO1A, CORO1C, COTL1, COX10, COX15, COX16, COX18, COX20, COX7B, COX7C, COXFA4,
CPLANE1, CPNE1, CPSF2, CPSF3, CPSF4, CPSF6, CPSF7, CR1L, CRADD, CRAMP1, CRB3, CRCP, CREB1, CREB3, CREBZF, CRK, CRLF2, CRLF3, CRTC3, CRY1, CS, CSDE1, CSE1L, CSK, CSNK1A1,
CSNK1G1, CSNK1G2, CSNK2A1, CSNK2B, CSPP1, CSRNP1, CSRP1, CSTF2, CTC1, CTCF, CTDSP1, CTDSP2, CTDSPL, CTDSPL2, CTLA4, CTNNA3, CTNNB1, CTPS2, CTSA, CTSC, CTSD, CTSE, CTSO, CTU2, CUL2,
CUL4A, CUL7, CUTA, CUTC, CUX1, CWC25, CWF19L1, CWF19L2, CXCR4, CXorf38, CYB561A3, CYB5A, CYB5D1, CYB5D2, CYBA, CYBC1, CYP2R1, CYP4F3, CYREN, CYRIB, CYTH1, CYTH2, D2HGDH, DACT2, DAND5,
DAP3, DAPK1, DAPP1, DARS1, DARS2, DAXX, DBF4, DBI, DBNL, DBP, DBR1, DCAF11, DCAF17, DCAF5, DCAF6, DCAF8, DCDC2B, DCK, DCLRE1B, DCLRE1C, DCPH1, DCPS, DCTN4, DCTN6, DCUN1D1,
DCUN1D5, DDB1, DDB2, DDHD1, DDIAS, DDIT3, DDIT4, DDRGK1, DDX11, DDX17, DDX19A, DDX23, DDX39B, DDX3X, DDX3Y, DDX42, DDX5, DDX50, DDX52, DDX56, DDX6, DEDD, DEDD2, DEF6, DEGS2,
DEK, DENND1A, DENND1B, DENND1C, DENND2D, DENND4B, DENND6A, DENND6B, DERL1, DESI1, DESI2, DEXI, DGKA, DGKD, DGKE, DGKZ, DGUOK, DHCR7, DHODH, DHPS, DHRS3, DHRS7B, DHX15, DHX29, DHX30,
DHX34, DHX38, DHX9, DIAPH1, DIDO1, DIP2B, DIPK1A, DIPK2A, DIS3L, DLEU2, DLG4, DMAC1, DMXL1, DNAAF10, DNAI4, DNAJA1, DNAJA2, DNAJB1, DNAJB14, DNAJB4, DNAJB6, DNAJC1, DNAJC12, DNAJC14, DNAJC2,
DNAJC5, DNAJC7, DNAJC9, DNASE1L1, DNLZ, DNM2, DNTT, DOCK11, DOCK2, DOCK6, DOHH, DOK2, DOP1A, DPH3, DPH5, DPP4, DPYSL2, DRAM2, DRAP1, DRC10, DRC12, DRC8, DTWD1, DTWD2, DTX3L,
DTYMK, DUS3L, DUSP1, DUSP10, DUSP11, DUSP2, DUSP28, DUSP4, DUSP6, DYNC1H1, DYNLT4, DYRK1A, DYRK3, E2F2, E2F4, EAF1, EAPP, EARS2, EBAG9, ECE1, ECH1, ECHDC1, ECM1, EDEM1, EED,
EEF1A1, EEF1AKMT2, EEF1G, EEF2K, EFCAB11, EFCAB8, EGLN1, EGLN2, EGR2, EHD1, EHMT2, EIF1B, EIF3A, EIF3D, EIF3E, EIF3J, EIF3K, EIF4A1, EIF4A2, EIF4B, EIF4E2, EIF4E3, EIF4EBP2, EIF4G2, EIF4G3,
EIF4H, EIF5A, ELF1, ELK3, ELK4, ELL, ELMO3, ELOB, ELOC, ELOVL5, ELOVL6, ELP6, EMB, EMC10, EMC9, EMD, EME1, EME2, EMG1, EMILIN1, EMP1, EMP3, EMSY, ENDOU, ENO1,
ENOPH1, ENOX2, ENTPD5, ENTREP3, ENY2, EP300, EPC1, EPC2, EPHB6, EPHX1, EPM2AIP1, EPSTI1, ERAP1, ERBIN, ERCC3, ERCC6L, ERCC6L2, ERG28, ERGIC1, ERI1, ERLN, ERMP1, ERP29, ESCO1, ESYT1,
ESYT2, ETAA1, ETF1, ETFBKMT, ETNK1, ETS1, ETS2, ETV3, ETV6, EWSR1, EXO1, EXO5, EXOC2, EXOC3, EXOC5, EXOSC10, EXOSC3, EXOSC8, EXTL2, EYA4, EZH2, EZR, F13A1, F2, F8A1,
FAABTP, FAAP20, FADD, FAF1, FAM107B, FAM111A, FAM117A, FAM120A, FAM120AOS, FAM120C, FAM13B, FAM151B, FAM156A, FAM162A, FAM167B, FAM168B, FAM174C, FAM193B, FAM204A, FAM216A, FAM241A, FAM50A, FAM53A, FAM53B, FAM53C,
FAM76B, FAM78A, FAN1, FANCC, FANCF, FANCI, FARS2, FASTKD4, FBF1, FBH1, FBL, FBXL12, FBXL14, FBXL17, FBXL19, FBXL20, FBXL3, FBXL4, FBXO11, FBXO30, FBXO32, FBXO33, FBXO36, FBXO7, FBXO8,
FBXO9, FBXW10, FBXW11, FBXW7, FCF1, FEM1A, FEM1C, FERMT3, FGD3, FGFR1OP2, FHIP2A, FHIP2B, FIG4, FIP1L1, FIZ1, FKBP1A, FLCN, FLI1, FLII, FLNA, FLNB, FLOT1, FLT3LG, FLVCR1, FMC1,
FNBP1, FNBP4, FNDC11, FNDC3A, FNDC8, FNTA, FNTB, FOXD2, FOXH1, FOXN2, FOXO3, FOXO4, FOXP1, FRA10AC1, FRAT1, FRAT2, FRMD6, FRYL, FTL, FTSJ1, FUBP1, FUCA2, FUNDC1, FUNDC2, FUS,
FXN, FXYD5, FYB1, FYCO1, FYN, FYRD1, G3BP1, G3BP2, G6PD, GABARAP, GABBR1, GABPA, GABPB1, GABPB2, GADD45GIP1, GALE, GALK1, GALNT1, GALNT7, GALT, GANAB, GANC, GAPDH, GARIN3, GARIN5A,
GARS1, GART, GATA3, GATAD2A, GBP2, GBP4, GBP5, GBP6, GBP7, GDI1, GDI2, GEMIN2, GEMIN6, GFI1, GFPT1, GGA1, GGA3, GGNBP2, GGPS1, GGTA1P, GIMAP1, GIMAP3P, GIMAP4, GIMAP5, GIMAP6,
GIMAP7, GIMAP8, GIN1, GINS1, GIT2, GLA, GLB1, GLCCI1, GLG1, GLIPR1, GLMN, GLYCTK, GLYR1, GM2A, GMEB1, GMEB2, GMFG, GMIP, GNA13, GNB1L, GNB2, GNG5, GNGT2, GNL1, GNL3L,
GNPNAT1, GOLM2, GOLPH3L, GOPC, GOSR2, GPANK1, GPATCH2L, GPBP1, GPBP1L1, GPCPD1, GPD2, GPER1, GPHN, GPN3, GPR108, GPR132, GPR137, GPR162, GPR171, GPR174, GPR18, GPR183, GPR19, GPR25, GPR65,
GPRASP1, GPRASP3, GPSM3, GPX1, GPX4, GRAMD1B, GRAP, GRB2, GRK2, GRK4, GRK6, GRM6, GSE1, GSK3A, GSK3B, GSPT1, GSTCD, GSTT2, GTF2A1, GTF2A2, GTF2H4, GTF2I, GTF2IRD1, GTF3A, GTF3C2,
GTF3C6, GTPBP2, GTPBP3, GTPBP6, GTPBP8, GUCD1, GXYLT1, GYPC, GZMA, H1-1, H1-2, H1-3, H1-4, H1-5, H2AC11, H2AC12, H2AC13, H2AC14, H2AC15, H2AC20, H2AC21, H2AC25, H2AC4, H2AC6, H2AC7,
H2AC8, H2AZ1, H2BC11, H2BC12, H2BC13, H2BC14, H2BC15, H2BC17, H2BC21, H2BC26, H2BC27P, H2BC3, H2BC4, H2BC6, H2BC7, H2BC8, H2BC9, H2BP2, H3-3A, H3-3B, H3C1, H3C10, H3C11, H3C2, H3C3,
H3C4, H3C6, H3C7, H3C8, H4C1, H4C11, H4C12, H4C13, H4C14, H4C16, H4C2, H4C3, H4C4, H4C6, H4C8, H4C9, H6PD, HAAO, HACD3, HACL1, HACL2, HADHA, HADHB, HAPSTR1, HARBI1,
HAUS3, HBP1, HCFC1, HCLS1, HCST, HDAC1, HDAC11, HDAC2, HDAC7, HDDC2, HDHD2, HDLBP, HECA, HECTD1, HECTD4, HELB, HEMK2, HERC3, HERC4, HERC6, HERPUD1, HERPUD2, HES6, HEXIM1, HEXIM2,
HFE, HHAT, HIBADH, HIKESHI, HILPDA, HINFP, HINT3, HIPK1, HIRA, HIVEP2, HLA-A, HLA-DOA, HLA-DOB, HLA-DQA1, HLA-DQB1, HLA-DRB5, HLA-E, HLA-G, HMBOX1, HMG20A, HMG20B, HMGA1, HMGB1, HMGB2, HMGB3,
HMGCS2, HMGN5, HMGXB3, HNRNPA0, HNRNPA1, HNRNPA2B1, HNRNPA3, HNRNPC, HNRNPD, HNRNPDL, HNRNPF, HNRNPH1, HNRNPH2, HNRNPH3, HNRNPK, HNRNPL, HNRNPLL, HNRNPM, HNRNPU, HNRNPUL1, HNRNPUL2, HOOK3, HOXA2, HP1BP3, HRAS,
HS6ST1, HSCB, HSD11B1, HSD17B11, HSD17B8, HSDL2, HSH2D, HSP90AB1, HSP90B1, HSPA4, HSPA4L, HSPA8, HSPA9, HSPB6, HSPB9, HSPD1, HSPE1, HTATSF1, HUWE1, HVCN1, HYAL3, HYOU1, IAH1, IARS2, IBA57,
IBTK, ICAM1, ICE2, ICMT, ID3, IDH3G, IDNK, IDUA, IER2, IER3, IFI16, IFI27L1, IFI30, IFI35, IFIT2, IFNAR1, IFNAR2, IFNGR2, IFT122, IFT140, IFT80, IFTAP, IGFLR1, IGLL1, IGSF8,
IK, IKBKE, IKZF2, IKZF3, IL10RA, IL10RB, IL12RB1, IL15, IL17RA, IL17RB, IL17RE, IL18BP, IL27RA, IL2RA, IL2RB, IL2RG, IL34, IL36R, IL4I1, IL5RA, IL6ST, IL7, IL7R, IL9R, ILF3,
ILRUN, IMPACT, IMPDH1, INAFM1, INCENP, ING1, ING2, ING5, INKA2, INO80, INO80C, INO80D, INPP5D, INSIG1, INSL5, INSL6, INTS1, INTS12, INTS13, INTS6, INTS6L, INTS9, IP6K1, IQCC, IQCH,
IQGAP2, IRAG2, IRF1, IRF2, IRF2BP2, IRF2BPL, IRF3, IRF9, IRGM, ISCA1, ISCU, ISG15, ISG20, ISY1, ITFG2, ITGA4, ITGA6, ITGAL, ITGAV, ITGB1BP1, ITGB2, ITGB3, ITGB7, ITK, ITM2B,
ITM2C, ITPKA, ITPKB, ITPR2, ITPR3, ITPRIP, ITSN2, IVNS1ABP, IWS1, IZUMO1R, JADE2, JAK2, JAK3, JAKMIP1, JARID2, JMJD7, JOSD1, JPX, JTB, JUN, JUNB, JUP, KANSL1, KANSL1L, KANSL2,
KAT2A, KAT5, KAT7, KBTBD2, KBTBD3, KBTBD4, KBTBD7, KCNA2, KCNA3, KCNMB4, KCNN4, KCTD1, KCTD20, KDELR1, KDM2B, KDM3A, KDM3B, KDM4A, KDM5A, KDM6A, KDM7A, KDM8, KEAP1, KHDRBS1, KHK,
KHNYN, KIAA0040, KIAA0586, KIDINS220, KIF11, KIF16B, KIF20A, KIF20B, KIF22, KIF2A, KIF3C, KIF4A, KIF5B, KIFC2, KLF10, KLF13, KLF3, KLF6, KLF7, KLHDC10, KLHL10, KLHL15, KLHL20, KLHL24, KLHL28,
KLHL4, KLHL42, KLHL6, KLHL9, KLK8, KMT2A, KMT2C, KMT2E, KMT5B, KNL1, KNTC1, KPNB1, KRAS, KRCC1, KREMEN1, KRIT1, L3MBTL3, LAIR1, LAMTOR1, LAMTOR2, LAPTM4A, LAPTM5, LARP1, LARP7, LASP1,
LAT, LATS1, LAX1, LBH, LBR, LCK, LCLAT1, LCMT2, LCP2, LDHA, LDHB, LDLRAD3, LEF1, LENG1, LENG9, LEO1, LEPROT, LEPROTL1, LETM2, LFNG, LGALS1, LGALS3BP, LGALS7, LGALS8, LGALS9,
LHFPL1, LIG4, LIMD2, LIPA, LIPT1, LMAN2, LMAN2L, LMBR1L, LMF2, LMNB1, LMO4, LNPEP, LOC100132146, LOC102288414, LONP2, LONRF1, LPAR6, LPIN2, LPP, LPXN, LRBA, LRCH1, LRCH4, LRIG2, LRP10,
LRPPRC, LRRC28, LRRC56, LRRC58, LRRC61, LRRC8C, LRRC8D, LRSAM1, LRTOMT, LSM14A, LSM14B, LSM2, LSM4, LSM6, LSMEM1, LSP1, LST1, LTA, LTA4H, LTB, LUC7L, LUC7L2, LUC7L3, LY6D, LY6E,
LY75, LY96, LYL1, LYPLA2, LYRM2, LYRM4, LYRM7, LYSMD1, LZTFL1, LZTS2, MACROH2A1, MAD1L1, MAD2L1, MADD, MAF1, MAGEB3, MAGT1, MAK16, MALAT1, MAN1A1, MAN1A2, MAN2A1, MAN2B1, MAN2C1, MAP2K2,
MAP2K7, MAP3K1, MAP3K10, MAP3K11, MAP3K12, MAP3K3, MAP3K7, MAP4K1, MAP4K2, MAP4K4, MAPDA, MAPK1, MAPK11, MAPK14, MAPK6, MAPKAPK3, MAPKAPK5, MARCHF6, MARCHF7, MARCKS, MARF1, MARS1, MAST3, MASTL, MAT2A,
MAT2B, MATR3, MAX, MAZ, MBD1, MBD2, MBD3, MBD4, MBD5, MBD6, MBLAC2, MBNL1, MBNL2, MBNL3, MBOAT7, MBP, MBTPS2, MCAT, MCCC1, MCL1, MCM7, MCOLN2, MCOLN3, MCRS1, MCTS1,
MDC1, MDM2, MDM4, MDP1, MECP2, MED1, MED10, MED11, MED12, MED13, MED13L, MED14, MED16, MED17, MED7, MEF2A, MEI4, MEIG1, MEMO1, MEN1, MEPCE, METTL21A, METTL25, METTL3, METTL4,
METTL6, METTL8, MEX3A, MEX3B, MEX3C, MFNG, MFSD11, MGA, MGAT5, MGME1, MGST2, MICAL1, MIDN, MIEF2, MIER1, MIF4GD, MIIP, MILR1, MINDY1, MINDY2, MIPOL1, MIR150, MIR155, MIR181C, MIR181D,
MIR191, MIR21, MIR22HG, MIR23A, MIR24-2, MIR27A, MIR328, MIR425, MIR484, MIR491, MIR5100, MIR542, MIR762, MIRLET7I, MITD1, MIX23, MKI67, MKKS, MKNK1, MLEC, MLH1, MLLT11, MLLT3, MLST8, MMAA,
MMD, MMUT, MNS1, MNT, MOB1A, MOB4, MOGS, MON1B, MORC3, MORF4L1, MORF4L2, MOSPD1, MOSPD3, MPC1, MPC2, MPDU1, MPHOSPH9, MPLKIP, MPND, MPP4, MPPE1, MPST, MPZL3, MR1, MRE11,
MRFAP1, MRGPRE, MRM2, MRPL1, MRPL18, MRPL27, MRPL30, MRPL32, MRPL33, MRPL40, MRPL41, MRPL51, MRPL53, MRPS18B, MRPS21, MRPS23, MRPS28, MRPS34, MRPS7, MSANTD2, MSH5, MSH6, MSL1, MSL2, MSL3

Set: H3K27ac_thymus_mm9_1
